# RL95-2

Organism: Homo sapiens
Source: Harmonizome dataset COSMIC Cell Line Gene Mutation Profiles
Set type: cell line
Association: gene-cell line associations by mutation of gene in cell line
Measurement: gene mutation by data aggregation

Genes (2744):
B3GALT5, GCNT4, SARS1, NCOR2, CHD8, GPATCH8, ITGA7, RAB24, GTF2B, LAMC3, GAS6, SIGLEC7, CLCN3, ADAMTS14, LHX3, LRRC23, RASD1, NWD1, SLC33A1, FAM114A1, MXRA7, PRKACG, DOCK6, ATAD3B, NSMF,
PRAMEF11, HELZ, POFUT1, BGLAP, MSH5, HDAC6, AKNA, FRG2C, GRIN2D, ASB16, NBEAL1, BCAR1, KCNH8, ABTB1, TNFRSF9, IPO5, MROH7, ZNF785, RAD23B, VPS13D, ADAD1, ASS1, COL4A1, DUSP13B, PSME3IP1,
ZNF470, ABCA3, RAG1, SEC16A, CADM4, STAT6, ITPR1, COQ5, SLC25A10, TOGARAM1, ACTRT2, CX3CL1, UBXN7, CEP44, E4F1, ARID1A, CDKL5, AGAP6, PCDHB11, EML6, TRIB2, NPR1, USO1, ATP10B, WNK3,
NELL1, NIN, AAGAB, SORBS3, XKR5, ZFAND4, MTREX, ASXL3, OR2J1, SEC22A, SALL4, DEGS1, PPEF1, SI, CDKN2D, ACSS2, SLC16A12, KCNIP4, LARP1, CYFIP2, PTPRU, NFATC1, NACA, ZNF560, GABRD,
KAT6B, PPFIA2, CD3G, HAPLN1, CASP5, SERPINB1, HTR5A, IL7R, DCAF12L2, CAPZA3, PPFIBP1, DDIT4, STYXL2, NECTIN1, RABGGTB, GNPDA2, PPIL2, RPS6KB1, ZNF676, ARPC1B, DFFA, DLG3, MGAT4B, DPYD, MAGI1,
PRKAB1, CNTROB, OR2M2, TM4SF5, NGRN, EP300, CCDC69, AGRN, ERBB2, LMO2, DEAF1, NAP1L2, GOLGA1, STYK1, NEK4, STAU2, MKKS, PRDM1, LZTS1, NUP62, UGT1A5, NOVA2, ECT2L, ZNF296, SLC10A2,
ZNF689, SRL, RUNX3, CC2D1B, MFRP, CCT8L2, BMX, CACNA1D, WDTC1, DNAH14, ZNF197, NAV1, SLC19A3, BFSP2, MSH6, PTGFRN, DDX1, MYO15A, KLK4, ZNF518B, DNAH3, CRHR1, GRIA1, ACSS1, DYNC1H1,
BAZ1B, BCL11B, PIAS4, BACE2, TCP11, ZNHIT1, POLRMT, NIPAL4, PRKDC, RAB7A, BUB1, SLC68A1, KCNK17, KRT83, CCDC38, LAMA1, FANCM, GPRIN1, ULK1, GNAS, PRDM15, NANS, KIF18A, ATP1B4, ANGPTL1,
UGT1A1, RFXANK, ABCC3, FASN, SPTBN2, MYH10, ZFC3H1, SP100, SLC30A3, SLC12A6, JAM2, DISC1, AGTR2, MYL12A, BRS3, RTEL1, PPP2R5A, FASTKD5, CTNNA2, OR2M5, NDUFAF1, HSF1, CEP350, NOP53, TNS3,
BCAS1, KTN1, PTPN3, GYS2, EPHA10, CENPN, VARS1, KCNA4, PCDHB4, LAMA5, NT5C2, NLRP7, RBM39, ZNF672, IGSF8, RPL22, BBS5, KCNJ12, CCDC15, PDE3A, TRAPPC1, CYP1B1, MFSD6L, FREM2, SV2C,
SF3B3, MYO5A, TERT, FCHO1, DNTTIP1, NXPE3, H2AJ, ADGRF3, OR7A10, NAA25, KLHL17, POU4F3, NRG2, OLIG2, MEF2B, CRB1, GMDS, PRIMA1, KRTAP26-1, COL24A1, MYBPC3, SSH3, TRPV3, YIPF1, MARCHF6,
DDN, DCTN1, XRN1, APOB, TMEM201, PLEKHG4B, OTUD7B, ACOX1, STPG1, SPTB, CFAP74, LTB, GMPS, ANKRD1, ACIN1, TRIP12, TNPO2, HAPLN4, PLCB1, DHX40, PCDHGA4, ZNF92, DNAH9, PHF19, SIPA1L1,
TMC3, GALNS, MUC5AC, SPANXC, LDB1, TBL1X, FABP5, RCL1, IGSF3, EVPL, DPP6, NEURL4, RBP4, SLC25A52, ANO4, CNOT10, CABIN1, H2AC25, C1QTNF2, PLCE1, RAB11B, SLC3A1, IER3IP1, PLEKHD1, RPAP3,
FAT2, CTH, ART3, ATRN, GAA, VPS37C, KLHL36, EBF1, SETD5, POM121, DYSF, DVL1, DCAF8, DOCK4, NEIL2, PLEKHA6, NTF3, KLHL7, MYO9B, BRMS1L, METRNL, WDR75, CUL9, DUS4L, ZNF831,
CNPY2, PTPRS, CLPB, ATOSA, EEF2, GABBR2, ZNF346, OR51B4, SLITRK3, POTED, EIF3G, SPSB2, TFDP1, TRIM56, EBF3, ACTL8, LMBRD1, RPS6KA4, KIAA1671, MEAF6, KLHDC8A, ANKRD20A4P, ANKRD7, SAMD4B, DYM,
TGFB3, UPP1, TADA3, NPRL2, PTPN22, DHRS4, GRIN3B, MAP3K14, FOXO1, ZNF485, PIGB, PCED1B, SCYL2, WNT4, TLR9, SPEN, CABP1, SEMA6C, HARS1, ARID1B, LRFN1, EPN3, SLC7A4, NFKBIB, EDN3,
RARA, PRKCG, TFDP3, TLE6, SLC22A17, MAGEB17, RELN, FAM76B, CNOT1, UGT1A10, FLRT2, ISLR2, IDE, KALRN, TTLL3, COL3A1, NPIPB15, WDR33, THSD7A, SYT15, TBC1D10A, RYR2, ANO7, CHIC1, SYNE1,
MARF1, LRRC27, SLC8A2, ESF1, OLFM2, RPS5, TPTE, AGO2, PNPO, URGCP, UGT8, AFF3, MDN1, ZBTB7C, DNM1L, BTN3A3, DYRK1B, B4GALT7, SIGLEC6, CDH4, MYH3, CREB3, CDKN1B, OGDHL, ADHFE1,
HAVCR1, KLHDC4, SAMD13, APOA1, VWF, STAC2, WDR13, GSDMC, TIGD6, RHPN1, ERC1, DOCK5, MINAR1, ADCY7, ASTN2, PRDM16, FLNA, MOSPD3, SLIT2, EIF2B4, CUBN, PSMG2, B3GNT9, ELAPOR1, HAO1,
CBLB, RAB23, ABCC10, RP1, YEATS2, ADAMTS9, SHISA9, SLC26A7, CDH13, TBC1D1, OR13C2, CLASP2, SPTY2D1, KCNA2, ZFPM1, CD276, NCAPH, PPARGC1B, NRXN2, PRPF18, CEPT1, CHSY1, PLEKHG4, ALDOA, CCNA2,
SRGAP3, SCNN1B, AKR1D1, LMO7, NOP14, IL1RAPL1, TARDBP, FBN3, FTH1P19, KRT80, VPS11, STIP1, POLG, NAT10, MC1R, ARID4A, KLHDC1, C1RL, PPP1R13B, DNASE1L3, PDCD11, ESAM, PTPRH, RPL13A, ATP13A3,
WDR41, BTK, NCDN, PADI2, LGR5, GPHA2, NMU, HEATR5A, GPATCH1, GATB, NEU3, MYO9A, ZNF2, CLK3, ST3GAL4, DISP3, NAPB, HIVEP1, DPYSL5, POLR2E, SLC9C1, RANBP2, CYP27C1, WNK2, RPTN,
DSG1, UVSSA, PJA1, IL2RG, KHNYN, GAS2L1, ASPSCR1, TNS2, GATAD2B, GSTM3, LCK, SQLE, PCYT2, NID2, EPS8, CNTLN, B3GNT6, PLEKHA7, ATG3, COL25A1, RECQL5, DUOX2, OTX2, BCL9L, EIF5B,
OR4C46, BORCS8-MEF2B, ANK1, WIF1, ADGRG7, BCAP31, NGLY1, EARS2, OAS2, DPEP3, SLC4A3, CYB5B, MACF1, PLTP, MAP3K4, ARMCX6, UNC13C, YPEL4, PLEKHA8, SLC25A23, SENP6, SSBP2, GPR137C, PROCR, TBX4,
SLC27A1, RACGAP1, RHO, GDF7, CEP152, ZNF862, TOPBP1, ERP29, CLDND1, CHRNA9, MSLN, SLC47A2, PEMT, NPTXR, SMC3, UNC5CL, PIEZO2, OTUD6B, GATA3, SPAG1, CDC42EP4, NPHS1, KMT2D, TGM2, PCDHA9,
RRP12, PIK3R4, PCDHB14, SFSWAP, FRMPD2, SHLD2, TNK2, ZNF570, CACNA1E, TAOK2, ATP9A, MAB21L3, MAPK4, ABCA5, MED29, OR2C1, NSD2, SIGLEC1, SWT1, TYRO3, PRAM1, PEG10, MINK1, LETM1, EPHB3,
RGS19, TPRXL, HIF3A, PCNX1, RPTOR, MUC4, TRPM4, INHBB, KEL, CARD10, DLC1, ADNP2, CFAP44, SEMA3B, CPLANE2, INTS10, ADAMTS20, RPL7, GRINA, BIRC5, CLYBL, CENPK, ATP5F1A, KIF21A, REPS1,
IPO13, AGPS, HMCN1, EFTUD2, MIB1, CFAP46, BPTF, COLEC12, ABCA7, ELAVL1, CWC22, MPST, TTC31, SNURF, EHBP1, GJC2, SEMG2, FRRS1, TFB2M, CLSTN1, RICTOR, MARVELD3, FLT3, TRHR, KIF1C,
ZNF638, ERCC6, TSEN54, WDR97, NCKIPSD, HEXD, CC2D1A, PORCN, DUOX1, ROBO2, OR52K1, JUP, RTL8C, LAMTOR3, ZEB1, RNF213, OSBPL1A, FRMD1, CYP2S1, SORCS2, SHCBP1L, PTPRK, COL22A1, UBR5, DLK2,
TRIM17, ATP6V0A4, COL4A6, LIPE, XPO4, AKAP13, SMG5, KLHL40, ADAMTS15, ANKRD36C, PDE1A, CSTF2, KLHL25, FRYL, URM1, OLFML1, MAP4K4, FRMPD3, JAG2, PNMA8A, PLEKHH3, AP2A2, LONRF3, TP53AIP1, OR3A3,
CTBP2, PDE4D, LRP5, TNRC6B, RBMXL3, SRPK2, GARIN6, NPM2, NOL12, SERPIND1, EFS, MUC5B, MCM5, AP5Z1, ODF2L, INHBC, ZFYVE26, ESYT2, AGBL1, RASGRP4, AGL, FZR1, LRRN2, ERO1A, ZNF729,
HSPB1, PRICKLE1, TIAM1, IMP4, SSH2, LDB3, ZNF433, KRT74, DNMT3B, CIAO3, COL17A1, PKD1L3, DSEL, PER2, OR5L2, SLC6A17, LEAP2, FMR1, ATXN1, GOLGA6D, KLF8, XAB2, SALL3, UBE3B, RIPK2,
DGCR8, PBX1, NSUN5, TNPO3, DNAH11, GPR179, ARHGAP45, TMEM117, ADAM33, QRICH2, WDR74, OPLAH, PPFIA3, SLC46A1, FASTK, DRD4, TFIP11, PIKFYVE, DNTT, CHD7, FBRS, ZKSCAN8, UBE2O, STAG1, SYNPO2L,
ASIC1, ERGIC1, ACAN, MYH11, CDH16, RTF1, COL28A1, SDHC, KATNAL2, ALOX12, MYO1G, CAPN13, RIC8B, ISLR, ACTN4, MYH7, DNAJC6, RAI2, THSD4, PDCD2L, ACVR2B, BMPR2, URB1, TMPRSS7, FHOD1,
MED16, LGALS12, ZDHHC13, EGFR, PLXNA3, SSBP4, DMKN, TPPP, KIRREL3, FAM178B, SLC6A6, DCST2, RRM1, SIAH3, DELE1, DSC1, NTAQ1, AP2A1, RUVBL2, PCK2, ANKRD34A, ADAM11, CTNNA3, MAP2K5, LOXHD1,
OPRM1, TMEM87A, ARID2, TGFBR1, NEFH, USP7, DBNDD1, ACOX2, RIC1, LMTK3, GJA5, BIRC6, RFC1, CRIPAK, ALDH5A1, TMEM132D, TGIF2, GATM, RAF1, MNT, NYAP2, CHD9, NRN1, NAPA, ZDHHC11B,
HKDC1, RAB11FIP5, ZNF814, RAD54L, TMEM74, CLEC3B, PPP1R12C, GRIA3, GDF2, SIGLEC12, FBXW8, DYNC1I2, SMARCA4, CLASP1, PIK3R1, GAB2, DNER, PNLIP, RAD21, EXOC4, UVRAG, OXR1, TFPI2, APOBEC3C, DPP7,
RUFY4, ANK3, EPHA8, NTRK1, PDK2, ERBB3, PRMT2, KSR2, RPH3A, TRPV4, MAPKBP1, AKAP8, DDX19B, ZDHHC2, MIB2, PLPPR2, IL20, TMPRSS6, MAP9, MACROH2A2, CCNDBP1, DRC11, PLXND1, BRD1, UGT1A8,
USP47, SVOPL, FGF11, BIN1, NGFR, FOXP4, THBD, NF2, CEP131, TEP1, ADGRA2, ROPN1L, DSCAM, GLB1L, PTX4, WDR70, LRFN2, DDI2, FAM199X, MYO5C, AHSA2P, FZD7, CCDC191, CTAGE1, PLEKHG2,
CLEC16A, PLSCR5, ABTB2, TEX14, TRDN, DLG2, RBBP6, SLC29A2, ABCC9, CCZ1, SPPL2C, KNDC1, DHPS, FMO1, GGCX, PCM1, UNC79, DGKB, EPHA2, ZNF777, PCDHGC4, COL14A1, XYLT2, NSUN6, EPOR,
AGT, TOP2B, ATP6V1B1, GABBR1, RASA3, SREBF2, UTP14A, AIFM2, ALDH1L1, TUT1, STAB2, ZNF37A, TRAPPC12, TAX1BP1, FAM149B1, FHDC1, BTN2A1, SLC3A2, ATP2C2, PLCG1, GDF10, KIF1B, STARD13, PCDHB5, TIMM44,
PEX1, IGF2R, UTP25, ARHGEF4, PCDHGB1, MEX3D, OCLN, FBXO40, LRRC42, UNC13B, ADRA1D, CLCA2, MYC, CCDC88A, ZC3H7B, WDR6, ARHGAP1, ANKRD30B, ARHGAP10, GTF3C3, MAN2C1, SMPD4, TP53, NRBP1, NLRP9,
IFT54, GUCY2C, ZNF365, MAP3K12, UGT1A6, POLR3C, TRIM42, CHL1, FOXN4, CKM, APOBEC3B, GRM1, ADAMTS4, ABCA2, UHRF1, BLMH, UBFD1, SLC67A2, GRK2, KIF9, RNF212, PRKCE, SLC8A3, NAA80, IGFALS,
KIF26B, SEMA3C, RALGAPA1, NXF2B, TIGD3, TUBA3D, PTGS2, OR6B2, MYO7A, SLX4, H2BC4, NEB, FRMD7, SLC38A10, LRRC8C, SLC8A1, HBG2, DOCK9, ILDR2, DOK1, B4GALT3, NOTUM, TRPC5, ATP4A, KIAA0930,
KY, KRT75, ITPKB, LILRA1, SMTN, GHSR, SLC5A8, TRPM3, NLRC5, NOC3L, B3GNT3, FMO2, OR52R1, MEGF8, ZBTB20, ZMYND8, TRIM49, ZNF155, SHMT2, ART1, SH2D3A, ZC3HAV1, PPL, NR1I2, SACS,
RBM12, ROR2, ELOVL6, RNF157, RPL37, TMIGD2, TSSK1B, WIZ, CLDN17, SLC39A14, POLL, ALDH4A1, ZNF619, PHF2, TBATA, LPGAT1, SNX14, CELF5, POM121L2, OR5A1, PRF1, NID1, NFX1, CA5B, SHROOM3,
RBL1, TNC, ABCA10, SLC7A1, ORMDL3, ESRP1, UGT1A3, MYO1F, PIP4K2A, OBI1, TACC3, CPZ, TEX101, PRKCD, SENP2, SASS6, FTH1, SRCAP, NHLRC2, ZNF821, BAG3, EPPK1, SLAMF7, PAPPA, NHS,
GTSE1, SRF, ZNF106, UBAP2, FKBP11, WDR55, NOTCH4, GATC, NEDD9, PARP6, ESS2, CEACAM16, STK36, STK32B, XDH, PCK1, MATK, INVS, CASZ1, TXNDC16, ZNFX1, PREB, SYPL1, ARHGAP9, ZNF541,
MTCL2, MAP3K10, INSL5, PYGM, ARHGEF7, SCN5A, STAG3, SLC26A3, MGAM, CABS1, ST3GAL6, DCLRE1A, TLR1, TCEAL2, LAIR1, KHK, AARS2, FAT1, RAB14, LRRTM4, OR51B6, NR2F2, HUWE1, SORBS1, BCL7C,
TNR, KDR, LIN37, TP73, AGBL3, TANC1, YLPM1, SLC43A1, NFKB2, FBXO34, SLAMF6, LCN12, RNFT2, FAM149A, RIBC2, PLCD1, ADAMTS3, P2RX1, SRMS, COLGALT2, NKG7, DPP9, CLIP3, LGI1, MAN2B1,
PPP1R15A, KDM6B, HMGCS1, ADPGK, POU5F1B, TFEB, ZDHHC12, RASIP1, EGR4, SWAP70, FOXL1, PTCD1, ENPP3, CIAO1, COG4, SLC75A1, PDE4DIP, STAG2, DEPDC5, CAMSAP1, KCNH6, ANKRD52, GNL2, SLC32A1, THOC6,
RPGRIP1L, DLGAP1, SORCS3, IL4, ADGRF5, PTPRZ1, HBD, SLC6A3, MON1B, LAMA2, MRPS2, DOCK10, CPN2, TMEM40, PTP4A3, ARHGEF10, LRP4, ELL2, MTPAP, DXO, GTF3C1, RFX6, RAI14, ACSBG1, MDH2,
BAHCC1, YY1, LLGL2, SLC9C2, G3BP2, GEMIN5, HRG, SMC1A, WDR54, ECPAS, FAM171A1, PCNT, NR4A2, TFAP2D, PTGES3L-AARSD1, KRTAP4-2, THBS2, SLC4A9, PADI4, KCNA3, ASCC1, CAMSAP3, PHRF1, TBC1D30, PAK4,
PSIP1, POTEC, SLC49A4, LGI3, WDR5, IRF2BP2, ITIH4, PASK, INTS1, RIMBP2, PRELP, GPR137, MASP1, AP1G2, LTBP4, TNFRSF25, TUBB8, AVPR1B, MED13L, LRRC41, FBXO7, ELAC2, IGFN1, CD4, LRRC3B,
POU6F2, FAM219B, TP53BP1, PTGES3L, ZPBP, OR2F2, DLG4, NTNG1, RPS6KA3, SPAG16, OR51F1, AP1G1, TMC5, CLMN, DET1, MAP7D3, ARHGEF2, SLC49A3, RNF139, AP1B1, SMG7, FARSA, TBX22, MYLK, PDE4A,
MED26, ANKRD2, ZNF652, PLCB2, PARD6G, CAMTA1, ZP1, COL1A1, PTGER2, GRIN2C, CCDC80, DCTN3, CDCP1, CCDC18, SH3BP1, PCSK9, DENND2B, TM9SF2, LYPD3, RASSF3, ELMOD1, HCLS1, LIFR, LRIG3, CCR6,
FER1L6, MTUS1, CETN3, ZNF474, PKD1L1, BLTP1, SPO11, ATG13, OR52I2, HNRNPA1, PABIR1, SEC63, HINT2, DCAF1, RAI1, ZNF556, SLC34A2, SLC25A47, IBTK, ANKS6, DEFA6, ALPK2, TMEM82, UXS1, TAF6,
TFDP2, SCAND3, ABI3BP, KIFBP, KCNH5, NUCLEOLIN, AFF2, SEL1L, KNTC1, ADRA1A, DCAF15, TMEM200C, EGFLAM, STXBP4, FAR2, AMPD2, ZNF79, P4HTM, GSX1, WDR86, CDH26, SLC12A8, SDK1, ADAP2, OR5B17,
MAPK7, PHLPP1, IQSEC1, HMBOX1, NOD1, CD1E, VTA1, GSTT1, FOCAD, SLCO5A1, HMGA2, C6, TBC1D2, KMT2C, ADAMTS5, CKLF, PLIN4, CEACAM4, FHOD3, AFF1, SLC11A2, MLXIPL, MED12L, TECTA, GALNT14,
UGT1A9, TTLL10, PHLDB2, AHCYL2, RASA2, MOV10, ST3GAL1, ENPP5, NLGN2, DMRTA1, RTL5, CUL4A, USP11, MKRN3, GIGYF1, HSPG2, PRDM2, PIK3AP1, NELL2, PI4KA, MMP14, FAM161A, ELANE, CPA4, RASL11A,
GGT1, COL11A2, PPM1N, IGSF9, BTBD19, GPX3, GRIN2B, TBCCD1, CASP8, ESPL1, TOX2, SEMA5B, FBXL5, PUM1, KIF5C, NIBAN1, GOLGA2P5, MAP3K6, CORO7, NOL9, MAST3, PIK3C2G, DPEP1, FBXO32, ZIC1,
SCAPER, DHRS7, KDM2B, JMJD1C, PPP2R2B, BRCA2, CSRP3, COQ8A, INSRR, ODAD2, ZNF224, TCF20, FUT3, GPS1, SLCO1A2, LIMCH1, OR4A13P, SEMA6D, SLC35E4, VPS16, SPOCD1, CCM2, TET3, UBAP2L, KIF13B,
PMEPA1, NXN, GRM2, RAD23A, SLC2A11, IRF2BPL, ELOVL4, HOMEZ, CNTN6, PFKL, HEPH, SKIC2, PTPN14, REXO1, SZT2, UNC50, TMEM35A, ARHGAP6, ADAMTS6, PPAN, CENATAC, SPTBN5, DNAH8, DSPP, DNAAF1,
ATP2B2, BNC2, PDILT, EHHADH, OTUD4P1, TSKS, TMEM184B, HIVEP3, MCAT, MROH1, NR1H3, PCSK7, GLI1, RP1L1, MYOCD, SEC14L1, MAP1S, ESRRB, SFTPB, RASGRP3, SPEG, PCDHGA5, MYH1, PLCH2, BICD2,
P3H1, COL4A3, BMP8A, SPG11, ABHD12B, CNNM2, UGT1A7, FBXL18, DENND4A, TTN, PTPRT, SNX32, CLMP, SERPINF1, IFNA7, MYLK4, MCM3AP, RILP, SCD5, SAC3D1, ZDHHC1, P2RX6, ATRX, MSTO1, IQGAP2,
MGA, GLRX3, RAB4A, SPAG5, FBXW9, SLC17A4, NAV2, TNRC18, ZNF208, ARMCX1, NUDT12, AADACL3, ZZZ3, VPS13A, LRRC3, DNAH10, IFT22, CCL25, DHX34, PTPRA, GTPBP10, ZNF629, TXK, POP4, NOL8,
ANAPC2, NOXA1, KEAP1, DLD, NINL, ATP11A, SGF29, NPR3, OR4C5, CCNF, SYNGAP1, INSYN2A, HRNR, ZSWIM8, HACL2, EP400, ZC3H18, DCSTAMP, DLGAP4, RAPGEF2, PUSL1, SYBU, LRCH1, XRCC6, FBXL16,
SH3BP5, PDHA2, DDRGK1, ASPM, PKD1L2, AGO1, NEUROD1, RPS4XP21, INKA2, CBX5, NDST3, SLAMF1, PGAM1, ALDH1A3, SMC5, HOXD12, CDH15, PRG3, ZNF804A, ARHGAP44, MYL11, TBX10, CNGB3, NCEH1, CEACAM5,
ABCA12, ALDH16A1, LTBP2, KRT18, NR4A1, ARSL, FAM185A, RING1, STARD7, LOXL2, AFG2B, HEATR6, PHF8, ZNF362, FLG, CPEB4, PDXDC2P-NPIPB14P, AADACL2, UTS2, CCNI2, NFKBIL1, CDK5, SLC17A6, DNAI1, CTDSPL,
MTHFD2L, MPEG1, ALG10B, NKTR, RORC, HDLBP, ADGRB3, ZNRF3, ARHGAP27, P2RX4, PAPSS2, DCHS2, HERC2, AGAP3, INPP5A, NRXN1, CEP250, ALPI, TMEM176B, MYO1C, DNMT1, TENM1, GABRG3, FLNC, DQX1,
CHRNB1, SPTAN1, E2F4, KRT17P1, EPHB2, RNF123, RAB36, CFAP251, GALNT5, HRAS, CNTN1, FOXG1, POU3F2, FGR, SLC16A2, LRRC8D, CADM2, WDFY4, EHMT1, GOLGA3, CAMTA2, GPSM3, DIS3L2, IGSF9B, CIT,
KRT19, MKI67, OSBPL11, USH2A, UROC1, FAAH2, SOWAHB, SRPRA, ZNF423, PSMB8, KIAA1217, GLE1, LIF, XBP1, PEAR1, BRD7, NALCN, MGAT1, HINFP, SCN8A, MYO16, LAMC2, ATP6V0A1, MCTS1, PIGT,
ZNF609, THADA, DNAJC16, SPG7, ZDBF2, SIM1, BCL2L15, AMHR2, HTR3D, ELOVL3, ADAMTS12, USF3, KIAA1210, AMACR, CUL3, TSPYL4, BRAF, EGR3, ABCB5, CDC25A, UNC13A, ADCY6, OR10G6, PIGO, WLS,
COPA, ADGRL2, ROBO1, MUC16, SAP130, PLCL1, QKI, RAET1G, PSG8, AAAS, RIC8A, ITGAV, DOP1B, PCNX3, SLC7A6, EIF4G3, CES2, SEPTIN3, DERL3, FAAH, TSHZ3, MLANA, TUBD1, DOK2, GPR108,
ZBP1, PHKA2, SLC44A1, PCDHB6, FANCF, LPAR5, OR4N4, ZNF696, TBX5, PPP1R37, KCNC3, TIMM17B, PHACTR3, LARP4, KCNS1, YOD1, DMP1, NMNAT2, PTK7, PLXNB1, MYPN, RBM4, VNN1, NDC1, TUBB7P,
VPS33A, COL7A1, EEF2KMT, SLC6A15, ATP7B, EDAR, FBRSL1, ZNF786, GTPBP3, ARMCX4, BEND4, OR4F15, ADAMTS8, KNL1, SEMA4D, KBTBD8, SF3B2, SUN2, HERC1, DACT1, PARM1, RNASET2, F11, AQP12B, LGALS3BP,
POLR2B, DDX42, PIGU, ITGB5, OCA2, SLC8B1, RAPH1, SLC7A5, PCDHA6, MOB3A, ZNF135, MAD2L2, SETX, COL5A3, SORCS1, SPSB4, RBM6, STARD3, TIA1, SMARCD2, CLSTN2, OR7E24, SVEP1, BICC1, EEPD1,
REG3A, SMG8, SPTA1, SMARCC1, SIX4, LRFN5, DLX4, TNIP2, FOXF1, HMOX1, CCDC141, ZNF180, TEX35, OR14K1, ATG10, COL5A1, TPH1, C2CD3, EYS, NCSTN, STIL, KIAA1755, FRY, ANKRD44, PELI1,
MMP10, NDUFA11, STK25, LPAR2, GRB2, STUB1, SLC23A2, ATG2A, CNTN4, CMTR2, ZNF445, MYH7B, USP35, CACNA1C, CD28, ZDHHC16, NT5DC1, ENTPD5, SACM1L, HIPK3, ZG16B, ADAMTS10, MDGA2, UBA1, PER1,
LRP3, CBR4, COL6A1, EPB41L4A, CRY2, STC2, MMEL1, CIC, DNASE1, NBPF10, ZNF568, F10, GRIA2, HCN2, MRPL37, HEPHL1, MAGED1, DGKA, PLOD3, ADRB1, SIDT2, CMTR1, KDM3B, NCAPD3, ZMAT1,
ZNF585A, ABCG8, RAB9B, NTN4, SIX3, HLA-C, POU5F2, TBL3, SLC9A6, USP24, DSCAML1, PSMA7, GK5, ADRA2A, SEMA4G, ATP7A, KRTAP9-8, SYTL2, SERHL2, LDHD, INPPL1, CPLX1, TXNRD2, STXBP5L, NOTCH1,
MTOR, GRHPR, TG, SH3BP2, KRT4, CIITA, IQSEC3, CSF3R, MTTP, TMEM63A, KRABD3, NACC1, DSP, COL4A2, CCDC68, PRSS37, KLHL26, ZCCHC4, CPSF7, SLC12A7, TEAD2, TRIO, ARK2C, RIN3, GABRG2,
GRM8, WSB1, PLAAT3, CTLA4, LIG4, RYR3, CHST4, INSR, DGKD, ADAMTS7, TENM2, OR6C6, DDB1, RNF133, CLASRP, SEPTIN14, CDH3, GSK3B, ACTN2, PLEKHG6, SALL1, STX17, SDC2, RPRD2, WDR87,
CD247, PVRIG, VWA5B2, CASKIN1, CAP2, NT5C1B, DRGX, HCN4, ADGRB1, SUSD1, DOCK2, ARHGEF5, TRPV6, TIAM2, MMP28, ZNF71, RNF214, OBSCN, EPHB6, SOX17, AARSD1, CCDC6, PLEKHO1, IDH2, TMEM168,
THYN1, ZNF213, CARM1, TMEM132C, TMEM177, CAPN15, RO60, CD101, DOT1L, ZNF573, SLC2A2, DHX36, GMEB2, UBOX5, MS4A2, NADSYN1, ZNF746, FCGRT, CELSR1, H2BC1, KANK3, ATP8B3, MTSS2, TFAP2E, PRM1,
SPIRE1, PDZD9, TBXAS1, FAM186B, HECTD1, SETBP1, TTF1, TNNT1, FAM78A, OSBP, FLRT1, KIF14, GRIN3A, TMEM52, IGSF6, MYO1D, ZNF667, ZNG1A, TYSND1, SULF1, HOXA5, PHF3, DCAF11, SPATA7, GRIN1,
ZNF486, DARS1, TRMT2A, GLP2R, LRRIQ1, MAP1A, ZNF136, BCLAF1, TLE1, SDAD1, XIAP, DOP1A, NOS3, TUBA4A, TRHDE, SDK2, GJA3, MTIF2, SCRN1, SON, RAB42, ANKRD30A, DHX58, NFASC, PTPN13,
EDF1, CYP2B6, MYO18A, ALMS1, FLG2, PTPRJ, ZCCHC14, CXCL1, CAPN10, MRPL38, MAPT, ABCA13, VWA5B1, IL37, LDLRAP1, OR4K13, RPA1, AOAH, ENTPD1, ARMC3, RASGRF1, LYST, GLI3, NTHL1, JAK2,
MTF2, PAX6, FBLN1, KCNT1, ADH1A, DEUP1, B3GNT5, CSMD2, MYOM2, DHX37, AIRE, VCAN, SYNE2, BTN2A2, KIR2DL3, IL4I1, CCDC175, BSN, ZC3H6, ALDOC, MSH2, CELSR3, PRR25, GRAMD1C, DOCK3,
CERK, CD74, SOS1, FBLIM1, BTBD9, CORIN, RDM1, PRRC2B, ZMYM2, ZFHX3, ACVR1C, KIAA0232, TAB1, JAK1, FXYD4, GREM2, AOC2, XIRP2, RGPD3, KRT28, GSN, TARS2, MAP2K3, TOGARAM2, CDH20,
CDH23, PAQR5, POLR1G, RGL2, NEXMIF, JPH3, CIBAR2, TENM4, PSG2, TRIM32, MPND, ZNF711, IL17RE, PLEC, ZNF687, KRT17, FBN2, RTTN, MCM4, MCAM, RPAP1, GPR37, DLG5, NRP2, ARAP1,
SLC1A2, ABCC4, RBM7, CHPF, OPN4, EN1, ZCCHC12, STIM2, DAB2, DACT2, PLEKHA4, SPATA31D4, UPF3A, CD5L, VCL, UNC80, CACNB2, CDK11B, CACNA1F, ATP2A1, EEF1D, GSE1, SLC7A11, TNIP1, FEM1C,
AFAP1L2, PER3, NISCH, ENGASE, RNF113B, LIN7B, ALAD, PARD3, GRAMD1B, ZNRD2, PCDHA12, SLC1A1, ENPP7, ZBBX, PAX5, PDPR, PQBP1, ALG5, SIPA1L3, ZNF267, AZU1, KSR1, SNRNP200, CTCF, CCDC93,
POP1, NCKAP5L, ITGB1BP2, NUDCD3, BRCA1, RDH11, SNX33, CECR2, RAVER1, SMAD2, BCL11A, LARS2, ATG7, MARS2, USP9X, DHX35, KCNAB1, PHYHD1, CD163, ZNF625, MYO7B, OR51I1, MMRN2, KRT5, HOXB6,
TAGAP, RNASE3, APBA1, CAPN9, ZFHX4, TRPV1, SMARCAL1, FLNB, UGT1A4, ZNF782, GDPD5, PCLO, HYDIN, ARHGAP24, ANO6, ADCY4, HGS, ROCK2, EXD2, TLN1, SOCS7, EFCAB8, PLD3, DNAH12, OBSL1,
USH1G, RBM5, IRX5, GAN, ACE, PCDHA5, BRD3, ANKRD18B, ADRA2B, TFR2, CAPN6, MPP4, ITGB4, TCHHL1, THBS4, PRDM8, PPP1R3D, KMT5A, GSDMD, SPIRE2, ZNF585B, CD38, GTPBP1, GMIP, CCDC92,
PDIA2, P4HB, CDC50B, KAT7, CLSTN3, SLC5A12, PRG2, SMC4, ERBB4, SESTD1, GNAZ, DNAH17, DST, TRIM35, TBC1D10C, DCBLD2, MOCS1, GRB14, PRR14, TNNI3K, ATP6V1C2, ABLIM1, NINJ1, BLTP2, FNTB,
SLC9A5, ARFGEF2, TMED7, KIAA0586, OR2A14, STK31, TOM1L1, DUSP1, DENND3, ARF1, WASF3, UNCX, CCKAR, CA9, ELOA, MYBBP1A, ATP6V0A2, RYR1, IDH3B, DHX9, MRTFA, AMDHD2, CSF1, CLIP1, HAS1,
SNX19, IK, XYLB, FRAS1, PTH1R, AMER2, ZNF665, ATCAY, FCGBP, HERPUD1, ABTB3, TRPA1, KANSL2, PPP1R16A, ZNF174, DDX4, DEDD, CNST, CHRND, PRPF40B, SPI1, OR10J5, ATXN2L, CPSF1, SCN2A,
RBPJL, WWC3, SOX3, PEX16, PRDM4, ACTN1, ZNF880, SPATA1, ZNF205, ZBTB22, MMP13, SLC2A6, ATG4A, DENND4C, TM9SF1, AFP, RGS20, GLI2, CD37, ASPH, ATM, FBH1, PYGB, SGK2, RAB40AL,
ZNF223, UBL7, CACNA1S, PDZD2, MYOF, NUP88, POLR2A, RECQL, EVL, HCK, PHF23, LUC7L, MYH14, YARS1, TARBP1, SEPTIN12, PPAN-P2RY11, ARHGAP28, SNX12, LPIN3, FAHD1, SLC1A6, ZNF425, DIDO1, TRAPPC8,
MVP, CPT1C, POLR3E, LRP2, PGAP2, CSNK1A1, TMEM185A, GP1BA, PCDHGB6, WDR90, CT47B1, TANGO6, FAM135B, NEDD4L, USP31, WASHC4, CNNM1, CPVL, FGL2, TMEM59L, CTU2, APOBR, ALDH1B1, KDM4C, TUBGCP6,
ST3GAL2, MN1, HNRNPCL1, PCDHA2, TMEM190, FGD5, HNRNPA2B1, TEX11, IFT172, SLC13A5, ARHGEF40, EIF4G1, ZNF610, NAA10, PRB4, TCEAL8, ZBED4, KCNN2, DTX1, SLC26A6, LRPPRC, EFNB3, CNOT2, EHD4, ACVRL1,
DCAF12L1, NOD2, PITX1, SHANK2, ARHGAP5, RABGAP1L, NEFM, CHID1, TSPYL2, CYP4F22, PRKRIP1, SPRR3, SPAG17, AIMP2, MAP3K15, ACAD9, XPO7, KIRREL1, BOP1, ZNF407, PXK, CNPPD1, PLCL2, FBLN2, NLGN3,
DMPK, GRK6, REC8, MYCBP2, IQGAP3, MPDZ, STK10, TPM3, EFCAB6, SLC44A4, APOBEC2, HADHB, MUC2, GAK, ZNF250, RCSD1, DCDC2, MRAP, HCAR2, GLIS3, EXOC3, OR4C12, COL6A3, PHF14, IRX1,
CLIP2, SYTL3, ATP1A2, TJP3, ADH1B, ADCY1, TM6SF2, CCDC116, SCN4A, CLEC18B, PLA2G7, CABP2, MBD3, ATP1A1, EHD2, FKBP15, CCDC136, LIPI, HJURP, NBPF9, ZHX2, ADAMTS2, FREM1, ARHGEF10L, S100A1,
WDR93, HTT, DLAT, PRR12, ZNF142, ITPR3, STK4, TMTC3, EPS15L1, ASIC3, TENT4A, ANKRD62, CAMK2A, AHDC1, PPP1R3B, CA12, EXT2, NCBP1, ZNF827, DNAH5, SUGP1, ACACB, TCF3, MBTPS1, PPP1R26,
TACSTD2, RAB3A, LCA5L, BCAS3, ASAP2, SRGAP2, ATP2A3, PCNX2, CFTR, SEMA4B, PLXNB2, OR51E2, ZNF195, DNAH7, EPG5, PZP, ZNF697, SELP, WIPF3, MFN1, EFHC1, INPP5J, TMEM8B, UBR4, PTCD3,
MT1X, RHBG, PIGY, EXOC2, GLYR1, CLTCL1, SNX8, PITPNM2, AGTPBP1, ENDOV, NEDD4, KRT33B, VPS28, MAPK8IP3, ADAMTS13, ZNF653, ANAPC5, SLC20A1, DPP4, LMTK1, SPATA31D1, EPHB4, MST1R, ITGAM, IZUMO1,
NLRP12, CTC1, WNT1, PTPRF, PRELID1, TBC1D12, MED1, RAPGEF5, COMT, KHDC4, UNK, ARSA, SYAP1, RPGR, PTEN, ZNF598, TTLL12, KRT14, SSPN
